Sugar transporter, conserved site
Homo sapiens, Harmonizome dataset InterPro Predicted Protein Domain Annotations

Link: https://www.ebi.ac.uk/interpro/entry/IPR005829
Set type: protein domain
Association: protein-protein domain associations by sequence similarity to domain signatures
Measurement: association by computational motif search

Genes (30):
SLC2A10, SLC22A4, SLC22A17, SLC2A9, SLC2A3, SV2B, SLC22A2, SLC71A1, SLC2A7, SLC22A1, SLC71A2, SLC22A3, SLC2A11, SLC22A8, SLC22A23, SLC46A1, SLC2A6, SLC22A5, SLC67A2, SLC2A14, SV2C, SLC2A8, SV2A, SLC17A9, SLC2A2,
SLC2A1, SLC2A4, SLC2A13, SLC2A12, SLC2A5
